Organism: Homo sapiens
Source: Harmonizome dataset GeneRIF Biological Term Annotations
Set type: biological term
Association: gene-biological term associations from literature-supported statements describing functions of genes
Measurement: association by literature curation

Genes (8):
- MTHFR (methylenetetrahydrofolate reductase)
- CFH (complement factor H)
- ADAMTS13 (ADAM metallopeptidase with thrombospondin type 1 motif 13)
- MMP2 (matrix metallopeptidase 2)
- CPB2 (carboxypeptidase B2)
- F2 (coagulation factor II, thrombin)
- HP (haptoglobin)
- F5 (coagulation factor V)

Gene set: microangiopathies
